Gene list: N-acyltransferase activity
Species: Homo sapiens
Database: Harmonizome dataset GO Molecular Function Annotations 2025
Description: Catalysis of the transfer of an acyl group to a nitrogen atom on the acceptor molecule. (Gene Ontology, GO_0016410)
Link: http://amigo.geneontology.org/amigo/term/GO:0016410
Set type: molecular function
Association: gene-molecular function associations from curated gene annotations
Measurement: association by literature curation

Genes (36):
- KAT8 (lysine acetyltransferase 8)
- SMARCE1 (SWI/SNF related BAF chromatin remodeling complex subunit E1)
- SAT2 (spermidine/spermine N1-acetyltransferase family member 2)
- NAA80 (N-alpha-acetyltransferase 80, NatH catalytic subunit)
- NAA10 (N-alpha-acetyltransferase 10, NatA catalytic subunit)
- GLYAT (glycine-N-acyltransferase)
- TGM2 (transglutaminase 2)
- GLYATL3 (glycine-N-acyltransferase like 3)
- CERS6 (ceramide synthase 6)
- CERS2 (ceramide synthase 2)
- PLAAT3 (phospholipase A and acyltransferase 3)
- PLAAT4 (phospholipase A and acyltransferase 4)
- ESCO1 (establishment of sister chromatid cohesion N-acetyltransferase 1)
- NMT1 (N-myristoyltransferase 1)
- CERS1 (ceramide synthase 1)
- GLYATL1 (glycine-N-acyltransferase like 1)
- CERS4 (ceramide synthase 4)
- NAT14 (N-acetyltransferase 14 (putative))
- ESCO2 (establishment of sister chromatid cohesion N-acetyltransferase 2)
- PLAAT1 (phospholipase A and acyltransferase 1)
- GLYATL2 (glycine-N-acyltransferase like 2)
- NMT2 (N-myristoyltransferase 2)
- LIPT1 (lipoyltransferase 1)
- PLAAT5 (phospholipase A and acyltransferase 5)
- CERS3 (ceramide synthase 3)
- KAT5 (lysine acetyltransferase 5)
- NAT10 (N-acetyltransferase 10)
- PLAAT2 (phospholipase A and acyltransferase 2)
- BAAT (bile acid-CoA:amino acid N-acyltransferase)
- EP300 (EP300 lysine acetyltransferase)
- CREBBP (CREB binding lysine acetyltransferase)
- NAT8 (N-acetyltransferase 8 (putative))
- SLC38A1 (solute carrier family 38 member 1)
- TLCD3B (TLC domain containing 3B)
- GLYATL1B (glycine-N-acyltransferase like 1B)
- PLA2G4E (phospholipase A2 group IVE)
